Organism: Xenopus laevis
Source: Alliance of Genome Resources disease annotations
Evidence codes: IEA electronic annotation

Associated genes (2):
- ccl20.L (C-C motif chemokine ligand 20 L homeolog): marker via orthology, IEA based on CCL20 (Hsa)
- ccl20.S (C-C motif chemokine ligand 20 S homeolog): marker via orthology, IEA based on CCL20 (Hsa)

Further genes annotated to more specific terms (2):
- cdkn2b.L (cyclin-dependent kinase inhibitor 2B L homeolog)
- cdkn2b.S (cyclin-dependent kinase inhibitor 2B S homeolog)

Disease: exanthem
A skin disease that is characterized by a rash that results from a variety of causes including bacteria, viruses, toxins, drugs and autoimmune disorders.
Identifier: DOID:0050486
Synonyms: exanthema; rash; skin rash
Parent terms: is a skin disease
Child terms with annotated genes: viral exanthem (2)
